Sympetrum striolatum: curated Gene Ontology annotations
Source: UniProt-GOA
Evidence codes: ISS sequence or structural similarity

cytochrome-c oxidase activity (molecular function, GO:0004129)
- COII (Cytochrome c oxidase subunit 2): enables, ISS

mitochondrial inner membrane (cellular component, GO:0005743)
- COII: located in, ISS
